microRNA set: GO0043330 response to exogenous dsrna
Species: Mus musculus
Database: miEAA, miRWalk GO mature

microRNAs (6):
mmu-miR-136-5p mmu-miR-146a-5p mmu-miR-15a-5p mmu-miR-17-5p mmu-miR-19b-3p mmu-miR-340-5p
